# Large fleshy ears

Organism: Homo sapiens
Source: Enrichr library DisGeNET
Set type: genes associated with a disease
Resource: https://www.disgenet.org

Genes (9):
- ABCC8 (ATP binding cassette subfamily C member 8)
- ALG9 (ALG9 alpha-1,2-mannosyltransferase)
- COLEC10 (collectin subfamily member 10)
- COLEC11 (collectin subfamily member 11)
- MASP1 (MBL associated serine protease 1)
- PIGN (phosphatidylinositol glycan anchor biosynthesis class N)
- TAPT1 (transmembrane anterior posterior transformation 1)
- TBL1XR1 (TBL1X/Y related 1)
- TRAPPC9 (trafficking protein particle complex subunit 9)
